Organism: Homo sapiens
Source: DoRothEA, low-confidence levels D and E
Confidence scale: A (highest, curated) to E (lowest, predicted from motifs or co-expression)

Confidence E, positive mode of regulation (381):
PRIMPOL, SFI1, TTC17, C1QTNF3, DFFB, ZNF808, NISCH, KIAA1328, DCAF8, ZNF571, BIVM, TRIM52, TRANK1, TMEM63A, H2BC26, ZNF182, PIAS2, ATP6AP1L, MAU2, EIF4A2, ATXN7, CRYZL1, ZNF90, GNRH1, CEP164,
CNOT6L, CCDC14, RFX3, THOC1, BTN2A2, GRIPAP1, YEATS2, ALG13, ZBTB1, ZNF84, TIA1, SPIN3, LUC7L3, HAUS3, SNHG28, HP1BP3, ZNF558, ST7L, KPNA5, PCF11, ZNF160, NARF, ATG12, BET1, FAM193B,
AFMID, TRIM66, EPM2AIP1, CELF1, RHD, TUBB6, NSD3, VAMP1, INTS4, EIF2D, ZNF397, IFT172, IKZF5, ANKRD36, RAD52, PML, ZNF91, BBS1, WDR33, SF3B4, TBX19, PUS10, ECHDC2, VPS8, ZNF665,
ABTB1, ZRSR2, USP49, ANKAR, CRLF3, INTS3, ZNF292, DPH7, MORC3, INVS, OGT, C8orf44, ZNF248, CFLAR, CCDC180, LRRC37B, CCDC7, KLHL3, ATM, DDB2, CNTRL, ANAPC4, MTRF1, PAPOLG, DRAM2,
STRADA, SPATA6, SRRM1, CREBZF, PSME3, INTU, PPWD1, FBXL20, NIN, STIM2, DIP2A, SUPT7L, MRNIP, ATXN2, NADSYN1, ERCC6, MATR3, COA1, ZC3H6, FEN1, MCMDC2, SNRNP48, PLGLB1, LSM11, SNX27,
FCHSD1, DCP2, STX16, ZNF841, FBXO44, WDR59, TPCN1, SNAPC3, HNRNPDL, TLCD5, C11orf65, CDH26, ANKZF1, BTN3A1, MED28, MSS51, PRSS53, TIAL1, ALPK1, CEP162, SPIN2A, CCDC152, SLX4IP, CMC1, CTC1,
NOL3, UBN2, WDR27, IGIP, STARD9, ZNF891, MLLT6, PCMTD1, PLEKHA8, RDH16, KRABD4, SCAI, AGK, ORC4, ZNF141, HSD17B7, JMJD7-PLA2G4B, ZNF780B, ZNF431, PPP1R3E, ZNF236, NHLRC2, TTBK2, CEP290, SMYD4,
TTC14, ZNF638, KDM4C, ATXN3, ZMYM6, INPP4A, GPBP1L1, MICU3, ZNF585A, H2BC15, TUT4, UHRF2, TRMT10B, UQCC1, MBTD1, RBM15B, DDX17, UNKL, CHMP4A, ZNF540, FGFR1OP2, TAS2R20, EZH1, PRKAB2, RASA2,
PHF11, NIT1, HACE1, N4BP2L1, CCNA2, CAPRIN2, NAPB, FAM111A, CEP250, ARL10, KCNT2, R3HDM2, MSL1, TBX6, PCID2, ANKRD13D, FKBP15, CLEC2D, IRF3, ZNF280D, BTBD8, NPHP3, RBM6, EIF4H, ITK,
AGBL3, LRRC37A3, CFAP54, KBTBD3, N4BP2L2, ZNF512, LSMEM1, SSBP2, TBL1XR1, TAS2R5, TRMT13, USPL1, TNRC6B, HSD17B1, CRBN, RUFY3, ZFP14, PUF60, SPATA7, SYNGAP1, HERC4, CCDC66, KLHDC1, ARHGEF7, GPALPP1,
C12orf76, IFT20, TUBE1, ELP1, SAXO4, WDPCP, ACSF3, DHPS, S100PBP, LMBR1L, RSRP1, TRAPPC2, CCDC30, PHYKPL, MAP3K12, LRRC37A2, ZNF83, HCG27, FRA10AC1, CDRT4, SETD5, ANKRD26, RNF217, GNB5, PNISR,
ZNF548, ZNF529, CEP44, SEC31B, LRRC37A, CREBRF, CBFA2T2, PITPNA, ZNF717, RBM5, ACYP1, RUFY2, CAPN3, ZNF76, ATXN1, DMTF1, POGZ, CEP57L1, FAM149B1, SLC25A27, CARF, CSAD, DTWD1, LRCH3, KNTC1,
EED, CDC16, MDM4, FAM227B, ZNF506, NUMA1, ATF7IP, ZBTB37, RBM12B, MTF2, PABIR3, ZNF791, CEP170, MYO18A, AKAP5, ACSS1, POLG2, ACP6, TRAF5, KANSL1L, EFCAB13, PHF21A, ZNF382, DDHD1, MPHOSPH9,
ARHGAP19, APBB3, CEP126, KLRD1, NEMP1, PTBP2, ZRANB2, LENG8, ANKRA2, STAG3, ZNF250, TRAF1, E2F5, KIZ, C2orf68, ZFP90, GOLGA8N, ZDBF2, GGA2, RBM33, LRSAM1, OGA, RASA4B, KLRK1, ABCD4,
MYO15A, ZNF471, EVL, SPDYA, EFHC1, NIPSNAP3B, ASB3, ZSCAN30, ASB14, TMEM116, ZBED8, ZNF169, HAUS5, PDE7A, METTL21A, SLC35E2B, USP48, ST8SIA1, AHSA2P, ZNF445, ELP2, NPIPA1, CEP95, ZNF680, HMBOX1,
ZNF875, LPAR6, ZNF546, MITD1, GATAD1, DGKE

Transcription factor: ZBTB25 (zinc finger and BTB domain containing 25)
